# increased mammary gland ductal carcinoma incidence

Organism: Mus musculus
Source: Mouse Genome Informatics, Mammalian Phenotype annotations of single-gene genotypes

higher than normal incidence of malignant tumors of the ducts of the mammary gland

Genes whose perturbation gives this phenotype (2):
- Brca1 (breast cancer 1, early onset): Brca1<tm4Cxd>/Brca1<tm4Cxd> PMID:16943438
- Frmd3 (FERM domain containing 3): Frmd3<em1Zhaj>/Frmd3<em1Zhaj> PMID:38959315

Identifier: MP:0009508
Parent terms: is a increased carcinoma incidence; is a increased mammary gland tumor incidence
